Phenotype: Fibroma
Species: Homo sapiens
Database: Human Phenotype Ontology gene annotations
Description: Benign tumors that are composed of fibrous or connective tissue. They can grow in all organs, arising from mesenchyme tissue. The term "fibroblastic" or "fibromatous" is used to describe tumors of the fibrous connective tissue. When the term fibroma is used without modifier, it is usually considered benign, with the term fibrosarcoma reserved for malignant tumors.
Identifier: HP:0010614
Parent terms: is a Fibrous tissue neoplasm; is a Soft tissue sarcoma
Child terms with annotated genes: Gingival fibromatosis (20); Neurofibroma (20); Subungual fibromas (3); Angiofibromas (24); Cardiac fibroma (3); Ovarian fibroma (3); Fibroadenoma of the breast (8); Ossifying fibroma (3); Ungual fibroma (3)

Genes with this phenotype in their diseases (10):
- APC (APC regulator of Wnt signaling pathway): Desmoid tumor (ORPHA:873, very frequent); Attenuated familial adenomatous polyposis (ORPHA:220460, occasional); familial adenomatous polyposis 1 (OMIM:175100, occasional); 1 more
- CDC73 (cell division cycle 73): Parathyroid carcinoma (ORPHA:143, frequent); Hyperparathyroidism-jaw tumor syndrome (ORPHA:99880, frequent)
- COL4A5 (collagen type IV alpha 5 chain): X-linked Alport syndrome-diffuse leiomyomatosis (ORPHA:1018, occasional)
- COL4A6 (collagen type IV alpha 6 chain): X-linked Alport syndrome-diffuse leiomyomatosis (ORPHA:1018, occasional)
- CTNNB1 (catenin beta 1): Desmoid tumor (ORPHA:873, very frequent)
- FLNA (filamin A): terminal osseous dysplasia-pigmentary defects syndrome (OMIM:300244)
- IL6ST (interleukin 6 cytokine family signal transducer): immunodeficiency 94 with autoinflammation and dysmorphic facies (OMIM:619750, 1/1)
- NOTCH3 (notch receptor 3): Infantile myofibromatosis (ORPHA:2591, very frequent)
- PDGFRB (platelet derived growth factor receptor beta): ocular pterygium-digital keloid dysplasia syndrome (OMIM:621091, 3/3); Infantile myofibromatosis (ORPHA:2591, very frequent); myofibromatosis, infantile, 1 (OMIM:228550)
- PTEN (phosphatase and tensin homolog): Cowden syndrome (ORPHA:201, frequent)

Further genes annotated to more specific terms (60):
- SDHC (succinate dehydrogenase complex subunit C)
- PDGFB (platelet derived growth factor subunit B)
- MLH1 (mutL homolog 1)
- EPCAM (epithelial cell adhesion molecule)
- FAM20C (FAM20C golgi associated secretory pathway kinase)
- PRLR (prolactin receptor)
- ABCA5 (ATP binding cassette subfamily A member 5)
- PMS2 (PMS1 homolog 2, mismatch repair system component)
- MEN1 (menin 1)
- TERT (telomerase reverse transcriptase)
- KRAS (KRas proto-oncogene, GTPase)
- PIK3CA (phosphatidylinositol-4,5-bisphosphate 3-kinase catalytic subunit alpha)
- CDKN2B (cyclin dependent kinase inhibitor 2B)
- PLCD1 (phospholipase C delta 1)
- TSC2 (TSC complex subunit 2)
- FAM20A (FAM20A golgi associated secretory pathway pseudokinase)
- CASP10 (caspase 10)
- ZNF862 (zinc finger protein 862)
- KIT (KIT proto-oncogene, receptor tyrosine kinase)
- FLCN (folliculin)
- LRP1 (LDL receptor related protein 1)
- FASLG (Fas ligand)
- ANTXR2 (ANTXR cell adhesion molecule 2)
- DHCR24 (24-dehydrocholesterol reductase)
- ATP6V1B2 (ATPase H+ transporting V1 subunit B2)
- NF2 (NF2, moesin-ezrin-radixin like (MERLIN) tumor suppressor)
- SPRED1 (sprouty related EVH1 domain containing 1)
- TGFBR2 (transforming growth factor beta receptor 2)
- NF1 (neurofibromin 1)
- IFNG (interferon gamma)
- PTCH2 (patched 2)
- MSH2 (mutS homolog 2)
- PRKAR1A (protein kinase cAMP-dependent type I regulatory subunit alpha)
- PTCH1 (patched 1)
- ALK (ALK receptor tyrosine kinase)
- SPTBN1 (spectrin beta, non-erythrocytic 1)
- BAP1 (BRCA1 associated deubiquitinase 1)
- MSH6 (mutS homolog 6)
- TRAF7 (TNF receptor associated factor 7)
- KRT17 (keratin 17)
- FAS (Fas cell surface death receptor)
- AKT1 (AKT serine/threonine kinase 1)
- SMO (smoothened, frizzled class receptor)
- ELMO2 (engulfment and cell motility 2)
- SMARCE1 (SWI/SNF related BAF chromatin remodeling complex subunit E1)
- TSC1 (TSC complex subunit 1)
- PRDM10 (PR/SET domain 10)
- KCNN3 (potassium calcium-activated channel subfamily N member 3)
- SMARCB1 (SWI/SNF related BAF chromatin remodeling complex subunit B1)
- SOS1 (SOS Ras/Rac guanine nucleotide exchange factor 1)
- CDKN1B (cyclin dependent kinase inhibitor 1B)
- REST (RE1 silencing transcription factor)
- PMS1 (PMS1 homolog 1, mismatch repair system component)
- KCNH1 (potassium voltage-gated channel subfamily H member 1)
- PDE11A (phosphodiesterase 11A)
- RSPRY1 (ring finger and SPRY domain containing 1)
- SDHB (succinate dehydrogenase complex iron sulfur subunit B)
- NRAS (NRAS proto-oncogene, GTPase)
- HRAS (HRas proto-oncogene, GTPase)
- SUFU (SUFU negative regulator of hedgehog signaling)
